Organism: Homo sapiens
Source: ScType database
Tissue: Immune_plus

Expressed markers (307):
ABCB5, ACSL4, ACYP2, ADH1B, AFP, AHSA1, AKR1A1, ALDH1A1, ALK, ALPI, AMACR, AMD1, ANGPTL3, ANO1, APC, APOBEC3A, AQP4, AREG, ARHGAP10, ARID1A, ASB13, ASPM, ATAD2, ATP1B3, B3GAT1,
B3GNT2, BARHL1, BATF3, BCAM, BCAN, BCL2, BIRC5, BLTP3A, BRAF, BRCA1, BRCA2, BSG, C1GALT1C1, CA9, CAMK1D, CAPS, CCDC50, CCR7, CD163, CD19, CD1C, CD24, CD274, CD276, CD33,
CD36, CD38, CD3G, CD4, CD44, CD5, CD68, CD79A, CD8A, CDH1, CDH17, CDH5, CDK1, CDKN2A, CEACAM1, CEACAM5, CHD1L, CHD5, CHMP2A, CHST15, CNDP2, COL1A2, COL3A1, COLEC10, COXFA4L2,
CPNE1, CR2, CREB3L2, CRYBB2, CSPG4, CTNNA1, CTNNB1, CX3CR1, CYB5R2, CYFIP2, CYP3A4, CYP3A5, CYP3A7, DCT, DCX, DIPK1C, DLX1, DNAAF1, DOCK9, EDNRA, EGFR, ELF3, ENG, EPCAM, EPS8L2,
ERBB2, ERBB4, EREG, ESR1, EZH2, FAM177A1, FAS, FBXW7, FCER2, FGF23, FGFR1, FKBP4, FOLH1, FOXP1, FUT4, GATA3, GFAP, GNA13, GOLM1, GPC1, GPM6A, HDAC11, HJURP, HNF1B, HOXC10,
IDH1, IFITM1, IGHG1, IL3RA, IL4I1, ILRUN, INSM1, IRF4, IRF9, ISG15, ISLR2, ITK, ITPKB, JAG1, JAK1, JAK2, KARS1, KIN, KIT, KLK3, KLRB1, KLRD1, KLRF1, KRAS, KRT18,
KRT19, KRT5, KRT7, KRT8, LCN2, LIMD1, LMO2, MAL, MAML3, MARCKSL1, MBTPS2, MCAM, MCL1, MET, MIR9-1HG, MITF, MKI67, MLANA, MME, MPO, MS4A1, MSRA, MTX2, MUC1, MUC16,
MYBL1, MYC, NAPSA, NCAM1, NEK6, NF2, NGFR, NKX2-1, NOTCH1, NRAS, NTRK3, NUF2, OAS1, OLFM4, OLIG3, PARP1, PAX2, PAX6, PAX8, PBK, PCDH9, PCSK9, PDCD1, PDCD1LG2, PDCD6IP,
PDE1C, PDGFRA, PDGFRB, PDLIM7, PFKFB4, PHOX2B, PIAS2, PIK3CA, PIK3R1, PIM2, PIP, PLEKHA1, PLIN2, PMEL, PODXL, POMC, POU2AF1, POU5F1, PRDM1, PROM1, PRSS1, PSD, PTEN, PTK7, PTN,
PTPRC, PTPRO, PTPRZ1, RAB29, RANBP2, RET, RIC8A, ROBO1, ROS1, RSPH1, RSPO3, RUNX3, S100A1, S100B, S1PR2, SALL4, SAMD9, SAMHD1, SARM1, SATB2, SDC1, SELE, SELP, SEMA6A, SERPINA9,
SH3BP5, SLAMF7, SLC17A3, SLC22A17, SLC22A2, SLC31A2, SLIT1, SMARCA4, SMARCB1, SOX10, SOX18, SOX2, STAT1, STAT2, STAT3, STAT6, STOM, SULF2, SULT2A1, SYNE3, SYP, TERT, TFRC, TGM2, THSD1,
TIMP1, TLL1, TMOD1, TMPRSS11D, TNFRSF13B, TNFRSF17, TNFRSF1A, TNFRSF8, TNS2, TOP2A, TP53, TP63, TPST2, TRAF1, TRIM63, TRPS1, TSHR, TSPAN7, TUBA1A, TUBB2B, TYR, UBE2T, UBXN10, UGT1A9, VCAM1,
VCAN, VIM, WFDC2, WNT2, WT1, ZAR1, ZIC1

Cell type: Cancer cell (CellMarker2.Integrated), Immune_plus
